Drug targets in DrugBank (Homo sapiens), target genes, then the drug

HMGCR: Cerivastatin
HMGCR: Meglutol
HMGCR: Mevastatin
HMGCR, ITGAL: Pitavastatin
HMGCR, ITGAL: Rosuvastatin
HMGCR, FDFT1: TAK-475
HMGCR, DHODH: Teriflunomide
HMGCR: Tocotrienol
HMGCS1: (7R,12R,13R)-13-formyl-12,14-dihydroxy-3,5,7-trimethyltetradeca-2,4-dienoic acid
HMOX1: 1-(adamantan-1-yl)-2-(1H-imidazol-1-yl)ethanone
HMOX1: 1-({2-[2-(4-CHLOROPHENYL)ETHYL]-1,3-DIOXOLAN-2-YL}METHYL)-1H-IMIDAZOLE
HMOX1: 12-Phenylheme
HMOX1: 2-Phenylheme
HMOX1, MB, BLVRB: Biliverdine IX Alpha
HMOX1, NOS2, CBS, NOS3, HBA2, CYP3A4, PTGS2, PTGS1, ALOX5, NOS1: Ferroheme
HMOX1, FGF1, CTBP1, CASK, ACYP2, GGACT, PVALB, ALAD, RNASE1, CYTH2, HPGDS, GPHN, CA2, NOS1: Formic acid
HMOX1, HMOX2: Stannsoporfin
HMOX1: Verdoheme
HNF1A: Norleucine
HNF4A: AVI-4557
HNF4A, ADH5, LTF, TLR4, LY96, PPARA, GLTP, PLA2G2D, C8G, PLA2G2A, GM2A, VLDLR: Lauric acid
HNMT: Amodiaquine
HNMT, CHRM2, HRH1: Diphenhydramine
HNMT: Harmaline
HNMT: SKF-91488
HOXA10, VDR: Calcitriol
HP: Larazotide
HPD: DAS869
HPD: Nitisinone
HPGDS: 1-PHENYL-1H-PYRAZOLE-4-CARBOXYLIC ACID
HPGDS: 2-(2f-Benzothiazolyl)-5-Styryl-3-(4f-Phthalhydrazidyl)Tetrazolium Chloride
HPGDS: 3-(4-nitrophenyl)-1H-pyrazole
HPGDS: 3-phenyl-5-(1H-pyrazol-3-yl)isoxazole
HPGDS: 4-(BENZHYDRYLOXY)-1-[3-(1H-TETRAAZOL-5-YL)PROPYL]PIPERIDINE
HPGDS: 4-{[4-(4-fluoro-3-methylphenyl)-1,3-thiazol-2-yl]amino}-2-hydroxybenzoic acid
HPGDS: 7-beta-Hydroxyepiandrosterone
HPGDS: Nocodazole
HPGDS: PHENYL-5-(1H-PYRAZOL-3-YL)-1,3-THIAZOLE
HPGDS: Praziquantel
HPGDS, FTL: Protoporphyrin
